Organism: Caenorhabditis elegans
Source: WormEnrichr library Coexpression Predicted GO Cellular Component 2018
Set type: genes predicted for the term from their co-expression with genes already linked to it

Genes (151):
air-1 arl-8 atx-3 bath-41 C24D10.6 C30F12.2 C34C12.8 car-1 cchl-1 ccnk-1 cct-2 ccz-1 cdc-42 cdc-48.1 cec-10 chl-1 cit-1.1 cox-17 cpb-1 cpb-3 csn-5 ctns-1 cyb-2.1 cyb-2.2 cyn-9
daf-18 daf-41 dbt-1 deps-1 dgtr-1 dvc-1 dyf-3 egg-4 egrh-2 ehbp-1 eif-2A exl-1 exo-3 F25G6.8 F30F8.9 F44E7.4 fars-2 fbf-1 fbf-2 fitm-2 gen-1 gla-3 gld-3 glh-2 gpd-4
gss-1 gtbp-1 gtf-2H4 him-3 him-6 his-74 hmg-12 hop-1 htp-1 hut-1 hxk-1 ile-1 ima-2 imp-2 kca-1 lst-4 M02B7.2 mals-1 mbf-1 mex-5 mex-6 mppb-1 mrpl-38 mrps-16 mut-7
mxl-1 mxl-2 ndab-1 neg-1 nish-1 npl-4.2 npp-16 nse-1 num-1 oma-2 pal-1 par-5 parp-1 pas-1 pas-2 pas-4 pas-6 pas-7 pbs-2 pbs-3 pbs-4 pbs-6 pdhk-2 pgk-1 pgl-2
phb-2 pie-1 pigc-1 plk-2 plp-1 pos-1 pqn-51 puf-5 R02D3.8 rab-6.1 rad-51 rad-54.L ran-5 ric-7 rnf-5 rnp-8 rpn-5 rpt-1 rpt-5 sac-2 sdha-2 set-29 sgt-1 sip-1 snpc-1.2
spn-4 spr-2 such-1 sucl-2 syp-4 T03F1.12 T05H10.1 T12C9.7 T13F2.2 tag-321 tdc-1 tdpt-1 top-3A ubc-20 ubxn-1 ugtp-1 vps-35 wago-1 wbp-11 wdr-4 wdr-5.3 xpb-1 Y48B6A.13 zer-1 zipt-11
zyg-11

Set: perinuclear endoplasmic reticulum (GO:0097038)
